cranial nerve compression
Homo sapiens, Harmonizome dataset HPO Gene-Disease Associations

Link: http://compbio.charite.de/hpoweb/showterm?id=HP:0001293
Set type: phenotype
Association: gene-phenotype associations by mapping disease genes to disease phenotypes
Measurement: association by data aggregation

Genes (7):
- SOST (sclerostin)
- CA2 (carbonic anhydrase 2)
- TCIRG1 (T cell immune regulator 1, ATPase H+ transporting V0 subunit a3)
- CLCN7 (Cl-/H+ antiporter 7)
- TGFB1 (transforming growth factor beta 1)
- TNFRSF11A (TNF receptor superfamily member 11a)
- TNFSF11 (TNF superfamily member 11)
